TBC1D8B (Homo sapiens): relations recorded in curated interaction databases

TBC1D8B interacts with ATG16L1 (BioGRID) [PMID 30196744]; HNF1A (BIND) [PMID 14988562]; ILVBL (BioGRID) [PMID 33961781]; KIF14 (BioGRID) [PMID 31586073]; KIF20A (BioGRID) [PMID 31586073]; RAB8A (IntAct) [PMID 26824392, 29125462]; RAF1 (BioGRID) [PMID 36244648].